Organism: Homo sapiens
Source: miEAA, GO Annotations indirect mature

microRNAs (197):
hsa-miR-6873-3p, hsa-miR-548bb-3p, hsa-miR-6833-3p, hsa-miR-4251, hsa-miR-3913-3p, hsa-miR-4786-5p, hsa-miR-4668-3p, hsa-miR-20a-5p, hsa-miR-506-5p, hsa-miR-7-1-3p, hsa-miR-202-3p, hsa-miR-4539, hsa-miR-3605-5p, hsa-miR-1283, hsa-miR-449b-3p, hsa-miR-940, hsa-miR-181b-5p, hsa-miR-106a-5p, hsa-miR-6741-5p, hsa-miR-548d-3p, hsa-miR-3646, hsa-miR-300, hsa-miR-520d-5p, hsa-miR-6895-3p, hsa-miR-335-5p,
hsa-miR-6894-5p, hsa-miR-6746-5p, hsa-miR-124-3p, hsa-let-7f-2-3p, hsa-miR-518a-5p, hsa-miR-30b-5p, hsa-miR-2392, hsa-miR-548z, hsa-miR-4295, hsa-miR-1185-2-3p, hsa-miR-4301, hsa-miR-140-5p, hsa-miR-7851-3p, hsa-miR-548aj-5p, hsa-miR-19b-3p, hsa-miR-4442, hsa-miR-7-5p, hsa-miR-6818-3p, hsa-miR-641, hsa-miR-6741-3p, hsa-miR-526b-3p, hsa-miR-26b-3p, hsa-miR-1468-3p, hsa-miR-126-3p, hsa-miR-548b-3p,
hsa-miR-130b-5p, hsa-miR-4709-5p, hsa-miR-9-5p, hsa-miR-106b-5p, hsa-miR-187-5p, hsa-miR-6716-5p, hsa-miR-6844, hsa-miR-7158-5p, hsa-miR-4708-3p, hsa-miR-628-3p, hsa-miR-181a-5p, hsa-miR-4753-3p, hsa-miR-8053, hsa-miR-128-3p, hsa-miR-3617-5p, hsa-miR-130a-3p, hsa-miR-1247-3p, hsa-miR-20b-5p, hsa-miR-4803, hsa-miR-148a-3p, hsa-miR-520h, hsa-miR-6765-3p, hsa-miR-149-5p, hsa-miR-8064, hsa-miR-4286,
hsa-miR-4284, hsa-miR-548c-3p, hsa-miR-377-3p, hsa-miR-19a-3p, hsa-miR-130b-3p, hsa-miR-519a-3p, hsa-miR-132-3p, hsa-miR-205-3p, hsa-miR-5092, hsa-miR-519d-3p, hsa-miR-29b-3p, hsa-miR-520g-3p, hsa-miR-4691-3p, hsa-miR-4262, hsa-miR-92a-3p, hsa-let-7b-5p, hsa-miR-2277-3p, hsa-miR-3666, hsa-miR-1284, hsa-miR-3124-3p, hsa-miR-5094, hsa-miR-548ac, hsa-miR-6845-3p, hsa-miR-605-5p, hsa-miR-21-5p,
hsa-miR-454-3p, hsa-miR-152-3p, hsa-miR-1252-3p, hsa-miR-197-5p, hsa-miR-5688, hsa-miR-802, hsa-miR-3942-3p, hsa-miR-221-3p, hsa-miR-519b-3p, hsa-let-7b-3p, hsa-miR-514a-3p, hsa-miR-6867-5p, hsa-miR-27b-3p, hsa-miR-223-5p, hsa-miR-3155a, hsa-miR-615-3p, hsa-miR-30a-5p, hsa-miR-7704, hsa-miR-7106-5p, hsa-miR-1277-5p, hsa-miR-181d-5p, hsa-miR-27a-3p, hsa-miR-527, hsa-miR-203b-3p, hsa-miR-4681,
hsa-miR-95-5p, hsa-miR-519c-3p, hsa-miR-1228-3p, hsa-miR-1307-3p, hsa-miR-2276-3p, hsa-miR-7-2-3p, hsa-miR-1972, hsa-miR-4768-5p, hsa-miR-6083, hsa-miR-301b-3p, hsa-miR-548f-5p, hsa-miR-183-5p, hsa-miR-8485, hsa-miR-181c-5p, hsa-miR-17-5p, hsa-miR-495-3p, hsa-miR-3121-3p, hsa-miR-524-5p, hsa-miR-4666a-3p, hsa-miR-6776-5p, hsa-miR-29c-3p, hsa-miR-1304-3p, hsa-miR-744-5p, hsa-miR-548g-5p, hsa-miR-93-5p,
hsa-miR-410-3p, hsa-miR-6890-3p, hsa-miR-98-3p, hsa-miR-92b-3p, hsa-miR-593-3p, hsa-miR-3155b, hsa-miR-4717-5p, hsa-miR-1185-1-3p, hsa-miR-6771-5p, hsa-miR-3133, hsa-miR-133a-3p, hsa-miR-199a-5p, hsa-miR-4428, hsa-miR-381-3p, hsa-miR-548x-5p, hsa-miR-148b-3p, hsa-miR-26a-5p, hsa-miR-6782-5p, hsa-miR-514b-3p, hsa-miR-3681-3p, hsa-miR-484, hsa-miR-511-3p, hsa-miR-548h-3p, hsa-miR-6742-3p, hsa-miR-212-3p,
hsa-miR-216a-3p, hsa-miR-4638-5p, hsa-miR-6511b-5p, hsa-miR-30d-5p, hsa-miR-190a-3p, hsa-miR-4795-5p, hsa-let-7a-3p, hsa-miR-3132, hsa-miR-299-5p, hsa-miR-30e-5p, hsa-miR-6811-5p, hsa-miR-30c-5p, hsa-miR-539-5p, hsa-miR-580-5p, hsa-miR-1229-5p, hsa-miR-450b-5p, hsa-miR-5011-5p, hsa-miR-5571-5p, hsa-miR-548aw, hsa-miR-301a-3p, hsa-miR-3613-3p, hsa-let-7f-1-3p

microRNA set: receptor-mediated endocytosis involved in cholesterol transport (GO:0090118)
